# mitotic septin complex

Organism: Candida parapsilosis CDC317
Source: Gene Ontology annotations
Aspect: cellular component
Evidence codes: IEA electronic annotation

A heterooligomeric septin complex that acts during mitotic cell division.

Genes annotated directly: part of, IEA (4):
CDC10, CDC12, CDC3, SEP7

Identifier: GO:0032151
Parent terms: is a septin complex
